# defense response

Organism: Escherichia coli K-12
Source: Gene Ontology annotations
Aspect: biological process
Evidence codes: IC inferred by curator; IMP mutant phenotype

Reactions, triggered in response to the presence of a foreign body or the occurrence of an injury, which result in restriction of damage to the organism attacked or prevention/recovery from the infection caused by the attack.

Genes annotated directly (3):
- pliG (inhibitor of g-type lysozyme): involved in, IMP PMID:20734102
- yfhM (alpha2-macroglobulin): involved in, IMP PMID:26100869
- eco (serine protease inhibitor ecotin): involved in, IC PMID:20558234

Further genes annotated to more specific terms (21):
- casA (type I-E CRISPR system Cascade subunit CasA)
- casE (pre-CRISPR RNA endonuclease)
- cas3 (CRISPR-associated endonuclease/helicase Cas3)
- hsdS (type I restriction enzyme EcoKI specificity subunit)
- yfdM (putative methyltransferase YfdM)
- recC (exodeoxyribonuclease V subunit RecC)
- cas2 (CRISPR-associated endoribonuclease Cas2)
- casD (type I-E CRISPR system Cascade subunit CasD)
- hsdM (type I restriction enzyme EcoKI methylase subunit)
- abpA (anti-bacteriophage protein)
- cas1 (multifunctional nuclease Cas1)
- mrr (Type IV methyl-directed restriction enzyme EcoKMrr)
- cobB (CobB-S;protein-lysine deacetylase/desuccinylase/lipoamidase)
- hsdR (type I restriction enzyme EcoKI endonuclease subunit)
- mcrB (5-methylcytosine-specific restriction enzyme subunit McrB;mcrB-S)
- casB (type I-E CRISPR system Cascade subunit CasB)
- abpB (putative helicase YfjK)
- mcrC (Type IV methyl-directed restriction enzyme EcoKMcrBC subunit)
- recB (exodeoxyribonuclease V subunit RecB)
- casC (type I-E CRISPR system Cascade subunit CasC)
- dam (DNA adenine methyltransferase)

Identifier: GO:0006952
Synonyms: defence response; physiological defense response
Parent terms: is a response to stress
Child terms with annotated genes: defense response to virus (10); defense response to other organism (17)
